Organism: Xenopus tropicalis
Source: Alliance of Genome Resources disease annotations
Evidence codes: IEA electronic annotation

Associated genes (1):
- sgcg (sarcoglycan gamma): implicated via orthology, IEA based on SGCG (Hsa), Sgcg (Mmu)

Disease: autosomal recessive limb-girdle muscular dystrophy type 2C
An autosomal recessive limb-girdle muscular dystrophy that has material basis in homozygous mutation in the gamma-sarcoglycan gene (SGCG) on chromosome 13q12.
Identifier: DOID:0110277
Synonyms: autosomal recessive limb-girdle muscular dystrophy 5; DMDA; DMDA1; Duchenne-like muscular dystrophy, autosomal recessive, type 1; gamma-sarcoglycanopathy; LGMD2C
Parent terms: is a autosomal recessive limb-girdle muscular dystrophy
